# myotube differentiation involved in skeletal muscle regeneration

Organism: Macaca mulatta
Source: Gene Ontology annotations
Aspect: biological process
Evidence codes: IEA electronic annotation

The process in which a relatively unspecialized cell acquires specialized features of a myotube cell. Myotube differentiation starts with myoblast fusion and the appearance of specific cell markers (this is the cell development step). Then individual myotubes can fuse to form bigger myotubes and start to contract. This process occurs as part of the process of skeletal muscle regeneration. Myotubes are multinucleated cells that are formed when proliferating myoblasts exit the cell cycle, differentiate and fuse.

Genes annotated directly (1):
- TMEM182 (transmembrane protein 182): involved in, IEA

Further genes annotated to more specific terms (3):
- CD81 (CD81 molecule)
- CD9 (CD9 molecule)
- PTGFRN (prostaglandin F2 receptor inhibitor)

Identifier: GO:0014908
Parent terms: is a myotube differentiation; part of skeletal muscle tissue regeneration
Child terms with annotated genes: myoblast fusion involved in skeletal muscle regeneration (3); myotube cell development involved in skeletal muscle regeneration (1)
